Compound: R-1487
Species: Homo sapiens
Database: DGIdb

Targets (9):
- TAOK1 (TAO kinase 1): DTC
- MAPK1 (mitogen-activated protein kinase 1): DTC
- MAPK8 (mitogen-activated protein kinase 8): DTC
- CSNK1D (casein kinase 1 delta): DTC
- MAP4K4 (mitogen-activated protein kinase kinase kinase kinase 4): DTC
- PRKD2 (protein kinase D2): DTC
- PRKD3 (protein kinase D3): DTC
- MAPK14 (mitogen-activated protein kinase 14): inhibitor; ChEMBL
- MAPK9 (mitogen-activated protein kinase 9): DTC
